Organism: Homo sapiens
Source: Enrichr library Jensen TISSUES
Set type: genes or proteins expressed in a tissue or cell type
Resource: http://tissues.jensenlab.org/

Genes (70):
- SST (somatostatin)
- STAT3 (signal transducer and activator of transcription 3)
- HSA-MIR-4650-5P
- GCG (glucagon)
- VEGFA (vascular endothelial growth factor A)
- IL32 (interleukin 32)
- CFLAR (CASP8 and FADD like apoptosis regulator)
- CCKBR (cholecystokinin B receptor)
- HRAS (HRas proto-oncogene, GTPase)
- CDH1 (cadherin 1)
- SNAI1 (snail family transcriptional repressor 1)
- BCL2L1 (BCL2 like 1)
- MAP2K7 (mitogen-activated protein kinase kinase 7)
- JUN (Jun proto-oncogene, AP-1 transcription factor subunit)
- MST1R (macrophage stimulating 1 receptor)
- MSLN (mesothelin)
- CASP8 (caspase 8)
- PIM3 (Pim-3 proto-oncogene, serine/threonine kinase)
- SMAD4 (SMAD family member 4)
- DYRK1B (dual specificity tyrosine phosphorylation regulated kinase 1B)
- MUC1 (mucin 1, cell surface associated)
- NIT1 (nitrilase 1)
- AKT1 (AKT serine/threonine kinase 1)
- HGF (hepatocyte growth factor)
- MIR4644 (microRNA 4644)
- KRAS (KRas proto-oncogene, GTPase)
- CYCS (cytochrome c, somatic)
- MUC4 (mucin 4, cell surface associated)
- CCND1 (cyclin D1)
- PTF1A (pancreas associated transcription factor 1a)
- MMP9 (matrix metallopeptidase 9)
- RPS6KB1 (ribosomal protein S6 kinase B1)
- MAPK3 (mitogen-activated protein kinase 3)
- DCK (deoxycytidine kinase)
- IGF1R (insulin like growth factor 1 receptor)
- HIF1A (hypoxia inducible factor 1 subunit alpha)
- PARP1 (poly(ADP-ribose) polymerase 1)
- GLI1 (GLI family zinc finger 1)
- INS (insulin)
- XIAP (X-linked inhibitor of apoptosis)
- CASP3 (caspase 3)
- FOXM1 (forkhead box M1)
- CDKN1A (cyclin dependent kinase inhibitor 1A)
- SNAI2 (snail family transcriptional repressor 2)
- MAPK8 (mitogen-activated protein kinase 8)
- ASPSCR1 (ASPSCR1 tether for SLC2A4, UBX domain containing)
- MCL1 (MCL1 apoptosis regulator, BCL2 family member)
- MIR4455 (microRNA 4455)
- SHH (sonic hedgehog signaling molecule)
- CCNB1 (cyclin B1)
- CDH2 (cadherin 2)
- NFKBIA (NFKB inhibitor alpha)
- MIR548AN (microRNA 548an)
- CASP9 (caspase 9)
- PTGS2 (prostaglandin-endoperoxide synthase 2)
- ANXA5 (annexin A5)
- GAST (gastrin)
- SRC (SRC proto-oncogene, non-receptor tyrosine kinase)
- MET (MET proto-oncogene, receptor tyrosine kinase)
- IL1B (interleukin 1 beta)
- TNFRSF10B (TNF receptor superfamily member 10b)
- HSA-MIR-615-5P
- EGFR (epidermal growth factor receptor)
- EGF (epidermal growth factor)
- TP53 (tumor protein p53)
- TGFB1 (transforming growth factor beta 1)
- CD44 (CD44 molecule (IN blood group))
- CTNNB1 (catenin beta 1)
- PROM1 (prominin 1)
- MYC (MYC proto-oncogene, bHLH transcription factor)

Set: Pancreatic_cancer_cell
